tRNA-uridine aminocarboxypropyltransferase activity
Arabidopsis thaliana, Gene Ontology annotations

Catalysis of the reaction: a uridine in tRNA + S-adenosyl-L-methionine = a 3-[(3S)-3-amino-3-carboxypropyl]uridine in tRNA + S-methyl-5'-thioadenosine + H+.

Identifier: GO:0016432
Parent terms: is a transferase activity, transferring alkyl or aryl (other than methyl) groups; is a catalytic activity, acting on a tRNA
Aspect: molecular function
Evidence codes: EXP inferred from experiment; IEA electronic annotation

Genes annotated directly (3):
- AT1G03687 (DTW domain-containing protein): enables, IEA
- AT5G54880 (DTW domain-containing protein): enables, IEA
- AT2G41750 (DTW domain-containing protein): enables, EXP PMID:33253256; IEA
